positive regulation of DNA-templated DNA replication
Rattus norvegicus, Gene Ontology annotations

Any process that activates or increases the frequency, rate or extent of DNA-templated DNA replication.

Identifier: GO:2000105
Synonyms: positive regulation of DNA-dependent DNA replication
Parent terms: is a positive regulation of DNA replication; is a regulation of DNA-templated DNA replication
Regulates: positively regulates DNA-templated DNA replication
Child terms with annotated genes: positive regulation of nuclear cell cycle DNA replication (6); positive regulation of DNA-templated DNA replication initiation (1); positive regulation of DNA endoreduplication (2); positive regulation of mitochondrial DNA replication (3)
Aspect: biological process
Evidence codes: ISO sequence orthology; ISS sequence or structural similarity

Genes annotated directly (1):
- Ager (advanced glycosylation end product-specific receptor): involved in, ISS; ISO

Further genes annotated to more specific terms (12):
- Wiz (WIZ zinc finger)
- Fgfr1 (Fibroblast growth factor receptor 1)
- Cdc7 (cell division cycle 7)
- Cdk2 (cyclin dependent kinase 2)
- Dbf4 (DBF4-CDC7 kinase regulatory subunit)
- E2f8 (E2F transcription factor 8)
- Endog (endonuclease G)
- Mtnap1 (mitochondrial nucleoid associated protein 1)
- Ssbp1 (single stranded DNA binding protein 1)
- Atrx (ATRX, chromatin remodeler)
- Ino80 (INO80 complex ATPase subunit)
- E2f7 (E2F transcription factor 7)
